Organism: Pseudomonas aeruginosa PAO1
Source: Gene Ontology annotations
Aspect: molecular function
Evidence codes: IDA direct assay; IEA electronic annotation; ISS sequence or structural similarity

Genes annotated directly (3):
- PA2973: enables, ISS PMID:18476724
- prpL: enables, IDA PMID:11237336
- oprD (porin D): enables, IDA PMID:8843159

Genes annotated directly: enables, IEA (10):
- prc (tail-specific protease)
- PA1303
- lepB
- PA1304 (oligopeptidase)
- PA1327 (protease)
- pqqH
- PA1242 (hypothetical protein)
- PA2168 (hypothetical protein)
- PA5134 (carboxyl-terminal protease)
- PA3535 (serine protease)

Further genes annotated to more specific terms (23):
algW, clpP1, dacC, ftsI, lexA, lon, mrcB, mucD, PA0732, PA0779, PA1797, PA1832, PA2189, PA2854, PA3047, PA3086, PA3326, PA3756, PA4576, pbpA, pbpC, pbpG, ponA

GO term: serine-type peptidase activity
Catalysis of the hydrolysis of peptide bonds in a polypeptide chain by a catalytic mechanism that involves a catalytic triad consisting of a serine nucleophile that is activated by a proton relay involving an acidic residue (e.g. aspartate or glutamate) and a basic residue (usually histidine).
Identifier: GO:0008236
Parent terms: is a peptidase activity; is a serine hydrolase activity
Child terms with annotated genes: serine-type endopeptidase activity (18); serine-type exopeptidase activity (12)
